# musculoskeletal system disease

Organism: Xenopus tropicalis
Source: Alliance of Genome Resources disease annotations
Further genes annotated only to more specific terms: 2717
Evidence codes: IEA electronic annotation

A disease of anatomical entity that occurs in the muscular and/or skeletal system.

Associated genes (25):
- bmpr1b (bone morphogenetic protein receptor type 1B): implicated via orthology, IEA based on BMPR1B (Hsa)
- myog (myogenin): implicated via orthology, IEA based on hlh-1 (Cel)
- por (P450 (cytochrome) oxidoreductase): implicated via orthology, IEA based on POR (Hsa)
- irf6.2 (interferon regulatory factor 6, gene 2): implicated via orthology, IEA based on IRF6 (Hsa)
- bmp4 (bone morphogenetic protein 4): marker via orthology, IEA based on Bmp4 (Rno)
- apc (adenomatous polyposis coli): implicated via orthology, IEA based on Apc (Rno)
- trpm3 (transient receptor potential cation channel, subfamily M, member 3): implicated via orthology, IEA based on TRPM3 (Hsa)
- hoxa13 (homeobox A13): implicated via orthology, IEA based on HOXA13 (Hsa)
- LOC105946857 (protocadherin gamma-C5-like): implicated via orthology, IEA based on PCDHGC4 (Hsa)
- suz12 (SUZ12, polycomb repressive complex 2 subunit): implicated via orthology, IEA based on SUZ12 (Hsa)
- myod1 (myogenic differentiation 1): implicated via orthology, IEA based on hlh-1 (Cel)
- wipi2 (WD repeat domain, phosphoinositide interacting 2): implicated via orthology, IEA based on WIPI2 (Hsa)
- LOC101731450 (protocadherin gamma-C5): implicated via orthology, IEA based on PCDHGC4 (Hsa)
- LOC108646236 (protocadherin gamma-C5): implicated via orthology, IEA based on PCDHGC4 (Hsa)
- tbxt.2 (T-box transcription factor T gene 2): implicated via orthology, IEA based on TBXT (Hsa)
- irf6 (interferon regulatory factor 6): implicated via orthology, IEA based on IRF6 (Hsa)
- tbxt (T-box transcription factor T): implicated via orthology, IEA based on TBXT (Hsa)
- hs2st1 (heparan sulfate 2-O-sulfotransferase 1): implicated via orthology, IEA based on HS2ST1 (Hsa)
- LOC101731401 (protocadherin gamma-C5): implicated via orthology, IEA based on PCDHGC4 (Hsa)
- myf5 (myogenic factor 5): implicated via orthology, IEA based on hlh-1 (Cel)
- myf6 (myogenic factor 6): implicated via orthology, IEA based on hlh-1 (Cel)
- LOC108646238 (protocadherin gamma-C5): implicated via orthology, IEA based on PCDHGC4 (Hsa)
- msx2 (msh homeobox 2): implicated via orthology, IEA based on MSX2 (Hsa)
- col27a1 (collagen, type XXVII, alpha 1): implicated via orthology, IEA based on COL27A1 (Hsa)
- tp63 (tumor protein p63): implicated via orthology, IEA based on TP63 (Hsa)

Identifier: DOID:17
Synonyms: musculoskeletal disease; musculoskeletal diseases; orthopedic disorder; orthopedic disorders
Parent terms: is a disease of anatomical entity
Child terms with annotated genes: autoimmune disease of musculoskeletal system (579); musculoskeletal system cancer (347); muscular disease (794); bone disease (1436); cartilage disease (242); neuromuscular disease (1059); connective tissue disease (1833); Jaw Diseases (128); Foot Deformities (52); Musculoskeletal Abnormalities (717); Hand Deformities (71)
